TG(24:1(15Z)/20:3(5Z,8Z,11Z)/18:2(9Z,12Z))
Homo sapiens, Harmonizome dataset HMDB Metabolites of Enzymes

Link: http://www.hmdb.ca/metabolites/HMDB52110
Set type: metabolite
Association: protein-metabolite associations by manual literature curation
Measurement: association by literature curation

Genes (34):
- APOA1 (apolipoprotein A1)
- APOA4 (apolipoprotein A4)
- APOA5 (apolipoprotein A5)
- APOB (apolipoprotein B)
- APOC3 (apolipoprotein C3)
- APOE (apolipoprotein E)
- CD36 (CD36 molecule (CD36 blood group))
- CEL (carboxyl ester lipase)
- CES1 (carboxylesterase 1)
- CETP (cholesteryl ester transfer protein)
- CPT1A (carnitine palmitoyltransferase 1A)
- CPT1B (carnitine palmitoyltransferase 1B)
- CPT2 (carnitine palmitoyltransferase 2)
- DGAT1 (diacylglycerol O-acyltransferase 1)
- DGAT2 (diacylglycerol O-acyltransferase 2)
- LIPA (lipase A, lysosomal acid type)
- LIPC (lipase C, hepatic type)
- LIPE (lipase E, hormone sensitive type)
- LIPF (lipase F, gastric type)
- LIPG (lipase G, endothelial type)
- LPL (lipoprotein lipase)
- MGLL (monoglyceride lipase)
- MOGAT1 (monoacylglycerol O-acyltransferase 1)
- MOGAT2 (monoacylglycerol O-acyltransferase 2)
- MOGAT3 (monoacylglycerol O-acyltransferase 3)
- MTTP (microsomal triglyceride transfer protein)
- P4HB (prolyl 4-hydroxylase subunit beta)
- PLB1 (phospholipase B1)
- PNLIP (pancreatic lipase)
- PNLIPRP1 (pancreatic lipase related protein 1)
- PNLIPRP2 (pancreatic lipase related protein 2 (gene/pseudogene))
- PNPLA3 (patatin like domain 3, 1-acylglycerol-3-phosphate O-acyltransferase)
- PNPLA4 (patatin like domain 4, phospholipase and triacylglycerol lipase)
- SLC27A1 (solute carrier family 27 member 1)
